GO0008503 benzodiazepine receptor activity
Homo sapiens, miEAA, miRWalk GO mature

microRNAs (1):
- hsa-miR-26b-5p
